Set: Prostate-nkt cell
Species: Homo sapiens
Database: Harmonizome dataset Tabula Sapiens Gene-Cell Associations
Description: nkt cell from prostate associated with CL_0000921 (Tabula Sapiens)
Set type: cell type
Association: gene-cell type associations by differential expression of gene across cell types
Measurement: gene expression by RNA-seq

Genes (100):
- TNFSF14 (TNF superfamily member 14)
- KLRF1 (killer cell lectin like receptor F1)
- KLRC1 (killer cell lectin like receptor C1)
- KRT86 (keratin 86)
- FASLG (Fas ligand)
- KLRD1 (killer cell lectin like receptor D1)
- ACTRT3 (actin related protein T3)
- GZMH (granzyme H)
- CCL5 (C-C motif chemokine ligand 5)
- SH2D1B (SH2 domain containing 1B)
- IFNG (interferon gamma)
- EOMES (eomesodermin)
- BCO2 (beta-carotene oxygenase 2)
- TMIGD2 (transmembrane and immunoglobulin domain containing 2)
- GZMA (granzyme A)
- GZMB (granzyme B)
- SAMD3 (sterile alpha motif domain containing 3)
- HSPA6 (heat shock protein family A (Hsp70) member 6)
- GNLY (granulysin)
- GZMK (granzyme K)
- FCRL6 (Fc receptor like 6)
- KIR2DS4 (killer cell immunoglobulin like receptor, two Ig domains and short cytoplasmic tail 4 (gene/pseudogene))
- NKG7 (natural killer cell granule protein 7)
- CCL4 (C-C motif chemokine ligand 4)
- CD160 (CD160 molecule)
- PTGDR (prostaglandin D2 receptor)
- APOBEC3G (apolipoprotein B mRNA editing enzyme catalytic subunit 3G)
- CXCR6 (C-X-C motif chemokine receptor 6)
- DNAJB4 (DnaJ heat shock protein family (Hsp40) member B4)
- CDKN2C (cyclin dependent kinase inhibitor 2C)
- NMUR1 (neuromedin U receptor 1)
- CST7 (cystatin F)
- CPNE7 (copine 7)
- AKAP5 (A-kinase anchoring protein 5)
- CCL3 (C-C motif chemokine ligand 3)
- PYHIN1 (pyrin and HIN domain family member 1)
- PTPN22 (protein tyrosine phosphatase non-receptor type 22)
- GNGT2 (G protein subunit gamma transducin 2)
- ZFAND2A (zinc finger AN1-type containing 2A)
- TXK (TXK tyrosine kinase)
- DOK2 (docking protein 2)
- MATK (megakaryocyte-associated tyrosine kinase)
- DNAJB1 (DnaJ heat shock protein family (Hsp40) member B1)
- XCL2 (X-C motif chemokine ligand 2)
- CD247 (CD247 molecule)
- ADRB1 (adrenoceptor beta 1)
- HSPA1A (heat shock protein family A (Hsp70) member 1A)
- CCL4L2 (C-C motif chemokine ligand 4 like 2)
- DUSP2 (dual specificity phosphatase 2)
- ABCB1 (ATP binding cassette subfamily B member 1)
- SH2D1A (SH2 domain containing 1A)
- WIPF3 (WAS/WASL interacting protein family member 3)
- CLIC3 (CLIC family member 3)
- ST6GALNAC6 (ST6 N-acetylgalactosaminide alpha-2,6-sialyltransferase 6)
- CD7 (CD7 molecule)
- CCR5 (C-C motif chemokine receptor 5)
- FSD1 (fibronectin type III and SPRY domain containing 1)
- CXCR4 (C-X-C motif chemokine receptor 4)
- TBX21 (T-box transcription factor 21)
- CACYBP (calcyclin binding protein)
- TTN (titin)
- PRPS2 (phosphoribosyl pyrophosphate synthetase 2)
- ENO3 (enolase 3)
- SYTL3 (synaptotagmin like 3)
- IL2RB (interleukin 2 receptor subunit beta)
- TPM1 (tropomyosin 1)
- PTPN4 (protein tyrosine phosphatase non-receptor type 4)
- POPDC2 (popeye domain cAMP effector 2)
- PARP8 (poly(ADP-ribose) polymerase family member 8)
- ABCA3 (ATP binding cassette subfamily A member 3)
- PEBP4 (phosphatidylethanolamine binding protein 4)
- HACD1 (3-hydroxyacyl-CoA dehydratase 1)
- MMP11 (matrix metallopeptidase 11)
- NAPSA (napsin A aspartic peptidase)
- MYBL1 (MYB proto-oncogene like 1)
- GPR174 (G protein-coupled receptor 174)
- MYOM1 (myomesin 1)
- HBA2 (hemoglobin subunit alpha 2)
- FITM1 (fat storage inducing transmembrane protein 1)
- CACNA2D2 (calcium voltage-gated channel auxiliary subunit alpha2delta 2)
- NRL (neural retina leucine zipper)
- HSPH1 (heat shock protein family H (Hsp110) member 1)
- GPR68 (G protein-coupled receptor 68)
- NCAM1 (neural cell adhesion molecule 1)
- HSPA1B (heat shock protein family A (Hsp70) member 1B)
- ASB2 (ankyrin repeat and SOCS box containing 2)
- EHHADH (enoyl-CoA hydratase and 3-hydroxyacyl CoA dehydrogenase)
- KHK (ketohexokinase)
- PDE6A (phosphodiesterase 6A)
- MYLK3 (myosin light chain kinase 3)
- KRT81 (keratin 81)
- CTSW (cathepsin W)
- PTGES3L (prostaglandin E synthase 3 like)
- HSP90AA1 (heat shock protein 90 alpha family class A member 1)
- SLAMF7 (SLAM family member 7)
- CSTB (cystatin B)
- MGARP (mitochondria localized glutamic acid rich protein)
- TMEM71 (transmembrane protein 71)
- SLFN13 (schlafen family member 13)
- RAB11FIP3 (RAB11 family interacting protein 3)
